# Promazine 5-sulfoxide

Organism: Homo sapiens
Source: Harmonizome dataset HMDB Metabolites of Enzymes
Set type: metabolite
Association: protein-metabolite associations by manual literature curation
Measurement: association by literature curation

Genes (18):
ADRA1A, ADRA1B, ADRA1D, CHRM1, CHRM2, CHRM3, CHRM4, CHRM5, CYP1A2, CYP2C19, CYP2C9, CYP3A4, DRD1, DRD2, DRD4, HRH1, HTR2A, HTR2C

Link: http://www.hmdb.ca/metabolites/HMDB13938
